# Activation of BH3-only proteins

Organism: Homo sapiens
Source: Enrichr library BioPlanet 2019
Set type: genes taking part in a curated pathway
Resource: https://tripod.nih.gov/bioplanet/

Genes (17):
AKT1, BAD, BBC3, BCL2, BCL2L11, BID, BMF, DYNLL1, DYNLL2, E2F1, MAPK8, PMAIP1, PPP3CC, PPP3R1, TFDP1, TP53, YWHAB
